# 15326474-Table2b

Organism: Homo sapiens
Source: Harmonizome dataset GeneSigDB Published Gene Signatures
Set type: PubMedID
Association: gene-PubMedID associations by PubMedID of publication reporting gene signature
Measurement: association by data aggregation

Genes (11):
ALDH1A2, BTBD3, CADPS, CDH8, DSG2, EFNB3, EPHA4, FRAS1, FZD3, MAP1B, MS4A8

Study: PMID:15326474
Link: http://genesigdb.org/genesigdb/signaturedetail.jsp?signatureId=15326474-Table2b
